enlarged uterus
Mus musculus, Mouse Genome Informatics, Mammalian Phenotype annotations of single-gene genotypes

increased size of the female muscular organ of gestation

Identifier: MP:0004906
Synonyms: enlarged metra; increased uterine size; increased uterus size
Parent terms: is a abnormal uterus size
Child terms with annotated genes: uterus hyperplasia (3); increased uterus weight (12); uterus hypertrophy (3)

Genes whose perturbation gives this phenotype (60):
- Agpat2 (1-acylglycerol-3-phosphate O-acyltransferase 2): Agpat2<em1(IMPC)Ccpcz>/Agpat2<+>
- Angptl3 (angiopoietin-like 3): Angptl3<tm2b(KOMP)Wtsi>/Angptl3<tm2b(KOMP)Wtsi>
- Anxa1 (annexin A1): Anxa1<em1(IMPC)Ccpcz>/Anxa1<em1(IMPC)Ccpcz>
- Asb7 (ankyrin repeat and SOCS box-containing 7): Asb7<em1(IMPC)Ccpcz>/Asb7<em1(IMPC)Ccpcz>
- Bfsp1 (beaded filament structural protein 1, in lens-CP94): Bfsp1<tm1b(EUCOMM)Wtsi>/Bfsp1<tm1b(EUCOMM)Wtsi>
- Btg1 (BTG anti-proliferation factor 1): Btg1<em1(IMPC)Mbp>/Btg1<em1(IMPC)Mbp>
- Btg2 (BTG anti-proliferation factor 2): Btg2<tm1b(KOMP)Mbp>/Btg2<tm1b(KOMP)Mbp>
- Cables1 (CDK5 and Abl enzyme substrate 1): Cables1<tm1Lrz>/Cables1<tm1Lrz> PMID:14729625
- Canx (calnexin): Canx<em1(IMPC)Ccpcz>/Canx<+>
- Casr (calcium-sensing receptor): Casr<tm1b(KOMP)Mbp>/Casr<+>
- Ccbe1 (collagen and calcium binding EGF domains 1): Ccbe1<em1(IMPC)Mbp>/Ccbe1<+>
- Cdh5 (cadherin 5): Cdh5<tm1.1Ics>/Cdh5<tm1.1Ics> PMID:24858856
- Chst10 (carbohydrate sulfotransferase 10): Chst10<tm1Mifu>/Chst10<tm1Mifu> PMID:23269668
- Cnga3 (cyclic nucleotide gated channel alpha 3): Cnga3<tm1.1(KOMP)Vlcg>/Cnga3<+>
- Cxcl12 (C-X-C motif chemokine ligand 12): Cxcl12<tm1.1(KOMP)Vlcg>/Cxcl12<+>
- Cxcl17 (C-X-C motif chemokine ligand 17): Cxcl17<tm1b(EUCOMM)Wtsi>/Cxcl17<tm1b(EUCOMM)Wtsi>
- Cyp11b1 (cytochrome P450, family 11, subfamily b, polypeptide 1): Cyp11b1<tm1Chjk>/Cyp11b1<tm1Chjk> PMID:19029289
- Dcaf15 (DDB1 and CUL4 associated factor 15): Dcaf15<tm1a(EUCOMM)Hmgu>/Dcaf15<tm1a(EUCOMM)Hmgu>
- Dhx58 (DExH-box helicase 58): Dhx58<tm1Aki>/Dhx58<tm1Aki> PMID:20080593
- Dnm2 (dynamin 2): Dnm2<tm1.1(KOMP)Vlcg>/Dnm2<+>
- Dock4 (dedicator of cytokinesis 4): Dock4<em1(IMPC)Hmgu>/Dock4<em1(IMPC)Hmgu>
- Efna5 (ephrin A5): Efna5<tm1b(EUCOMM)Wtsi>/Efna5<tm1b(EUCOMM)Wtsi>
- Epha1 (Eph receptor A1): Epha1<tm1Sld>/Epha1<tm1Sld> PMID:18802966
- Esr1 (estrogen receptor 1 (alpha)): Esr1<tm1.1Lja>/Esr1<+> PMID:12351685
- Fads6 (fatty acid desaturase domain family, member 6): Fads6<tm1b(EUCOMM)Wtsi>/Fads6<tm1b(EUCOMM)Wtsi>
- Fam199x (family with sequence similarity 199, X-linked): Fam199x<em1(IMPC)Mbp>/Fam199x<em1(IMPC)Mbp>
- Fat3 (FAT atypical cadherin 3): Fat3<em1(IMPC)Ccpcz>/Fat3<em1(IMPC)Ccpcz>
- Fcrla (Fc receptor-like A): Fcrla<tm1b(KOMP)Wtsi>/Fcrla<tm1b(KOMP)Wtsi>
- Fshr (follicle stimulating hormone receptor): Fshr<tm1Saco>/Fshr<+> PMID:12193578
- Gjb4 (gap junction protein, beta 4): Gjb4<tm1.1(KOMP)Vlcg>/Gjb4<tm1.1(KOMP)Vlcg>
- Gna15 (guanine nucleotide binding protein, alpha 15): Gna15<em1(IMPC)Mbp>/Gna15<em1(IMPC)Mbp>
- Igf2r (insulin-like growth factor 2 receptor): Igf2r<tm1Wag>/Igf2r<+> PMID:7984240; Igf2r<tm2Arge>/Igf2r<+> PMID:8806828; Igf2r<tm1Arge>/Igf2r<+> PMID:8806828; 3 more
- Lgr4 (leucine-rich repeat-containing G protein-coupled receptor 4): Lgr4<Gt(pGT0TMpfs)1Wcs>/Lgr4<Gt(pGT0TMpfs)1Wcs> PMID:15192078
- Lhfpl2 (lipoma HMGIC fusion partner-like 2): Lhfpl2<vgim>/Lhfpl2<vgim> PMID:26964900
- Loricrin (loricrin cornified envelope precursor protein): Loricrin<tm1.1(KOMP)Vlcg>/Loricrin<+>
- Marchf3 (membrane associated ring-CH-type finger 3): Marchf3<tm1b(EUCOMM)Hmgu>/Marchf3<tm1b(EUCOMM)Hmgu>
- Med1 (mediator complex subunit 1): Med1<tm3b(EUCOMM)Wtsi>/Med1<+>
- Mical2 (microtubule associated monooxygenase, calponin and LIM domain containing 2): Mical2<em1(IMPC)Tcp>/Mical2<em1(IMPC)Tcp>
- Niban1 (niban apoptosis regulator 1): Niban1<em1(IMPC)Ccpcz>/Niban1<em1(IMPC)Ccpcz>
- Nme2 (NME/NM23 nucleoside diphosphate kinase 2): Nme2<tm1.1(KOMP)Vlcg>/Nme2<tm1.1(KOMP)Vlcg>
- Nphp1 (nephronophthisis 1 (juvenile) homolog (human)): Nphp1<tm1.1(KOMP)Vlcg>/Nphp1<tm1.1(KOMP)Vlcg>
- Panx2 (pannexin 2): Panx2<tm1b(KOMP)Wtsi>/Panx2<tm1b(KOMP)Wtsi>
- Papolb (poly (A) polymerase beta (testis specific)): Papolb<tm1.1(KOMP)Vlcg>/Papolb<tm1.1(KOMP)Vlcg>
- Pbld2 (phenazine biosynthesis-like protein domain containing 2): Pbld2<tm1.1(KOMP)Vlcg>/Pbld2<tm1.1(KOMP)Vlcg>
- Ppm1n (protein phosphatase, Mg2+/Mn2+ dependent, 1N (putative)): Ppm1n<em1(IMPC)Mbp>/Ppm1n<em1(IMPC)Mbp>
- Ppp4r3b (protein phosphatase 4 regulatory subunit 3B): Ppp4r3b<tm1b(EUCOMM)Hmgu>/Ppp4r3b<tm1b(EUCOMM)Hmgu>
- Prdm8 (PR domain containing 8): Prdm8<em1(IMPC)Wtsi>/Prdm8<em1(IMPC)Wtsi>
- Prss33 (serine protease 33): Prss33<em1(IMPC)Ccpcz>/Prss33<em1(IMPC)Ccpcz>
- Ptpn14 (protein tyrosine phosphatase, non-receptor type 14): Ptpn14<tm1.1(KOMP)Vlcg>/Ptpn14<tm1.1(KOMP)Vlcg>
- Rpe (ribulose-5-phosphate-3-epimerase): Rpe<em1(IMPC)Mbp>/Rpe<+>
- Shld1 (shieldin complex subunit 1): Shld1<em1(IMPC)Mbp>/Shld1<em1(IMPC)Mbp>
- Slc17a8 (solute carrier family 17 (sodium-dependent inorganic phosphate cotransporter), member 8): Slc17a8<em1(IMPC)Mbp>/Slc17a8<em1(IMPC)Mbp>
- Slitrk2 (SLIT and NTRK-like family, member 2): Slitrk2<em1(IMPC)Mbp>/Slitrk2<em1(IMPC)Mbp>
- Sox4 (SRY (sex determining region Y)-box 4): Sox4<em1(IMPC)Mbp>/Sox4<+>
- Spata46 (spermatogenesis associated 46): Spata46<em1(IMPC)Mbp>/Spata46<em1(IMPC)Mbp>
- Syngr1 (synaptogyrin 1): Syngr1<em1(IMPC)Ccpcz>/Syngr1<em1(IMPC)Ccpcz>
- Tiparp (TCDD-inducible poly(ADP-ribose) polymerase): Tiparp<Gt(ROSA)79Sor>/Tiparp<Gt(ROSA)79Sor> PMID:19056881
- Tlr4 (toll-like receptor 4): Tlr4<tm1.1(KOMP)Vlcg>/Tlr4<tm1.1(KOMP)Vlcg>
- Vnn3 (vanin 3): Vnn3<em1(IMPC)Ccpcz>/Vnn3<em1(IMPC)Ccpcz>
- Zfp644 (zinc finger protein 644): Zfp644<em1(IMPC)Ccpcz>/Zfp644<em1(IMPC)Ccpcz>

Further genes annotated to more specific terms (13):
Inha, Pgr, Drd2, Brca1, Ghr, Bax, Eef2k, Chst8, Errfi1, Timp1, Phb2, Mir505, Nr5a2
